# G protein-coupled acetylcholine receptor signaling pathway

Organism: Danio rerio
Source: Gene Ontology annotations
Aspect: biological process
Evidence codes: IEA electronic annotation; ISS sequence or structural similarity

A G protein-coupled receptor signaling pathway initiated by a ligand binding to an acetylcholine receptor on the surface of a target cell, and ends with regulation of a downstream cellular process, e.g. transcription.

Genes annotated directly (1):
- rgs8 (regulator of G protein signaling 8): involved in, ISS

Genes annotated directly: involved in, IEA (6):
- chrm1a (cholinergic receptor, muscarinic 1a)
- chrm2b (cholinergic receptor, muscarinic 2b)
- chrm3b (cholinergic receptor, muscarinic 3b)
- chrm4b (cholinergic receptor, muscarinic 4b)
- chrm5a (cholinergic receptor, muscarinic 5a)
- chrm5b (cholinergic receptor, muscarinic 5b)

Further genes annotated to more specific terms (2):
- chrm3a (cholinergic receptor, muscarinic 3a)
- chrm4a (cholinergic receptor, muscarinic 4a)

Identifier: GO:0007213
Synonyms: acetylcholine receptor signalling, muscarinic pathway; G-protein coupled acetylcholine receptor signaling pathway; muscarinic acetylcholine receptor signaling pathway
Parent terms: is a G protein-coupled receptor signaling pathway; is a acetylcholine receptor signaling pathway
Child terms with annotated genes: adenylate cyclase-inhibiting G protein-coupled acetylcholine receptor signaling pathway (2)
